# cancerderived

Organism: Homo sapiens
Source: Harmonizome dataset GeneRIF Biological Term Annotations
Set type: biological term
Association: gene-biological term associations from literature-supported statements describing functions of genes
Measurement: association by literature curation

Genes (33):
- NHERF1 (NHERF family PDZ scaffold protein 1)
- HBEGF (heparin binding EGF like growth factor)
- MAPK14 (mitogen-activated protein kinase 14)
- KRAS (KRas proto-oncogene, GTPase)
- CKS1B (CDC28 protein kinase regulatory subunit 1B)
- PDGFRB (platelet derived growth factor receptor beta)
- HGF (hepatocyte growth factor)
- TNF (tumor necrosis factor)
- TNFRSF10A (TNF receptor superfamily member 10a)
- CDH2 (cadherin 2)
- CKS2 (CDC28 protein kinase regulatory subunit 2)
- GSK3B (glycogen synthase kinase 3 beta)
- PLPP5 (phospholipid phosphatase 5)
- KEAP1 (kelch like ECH associated protein 1)
- STING1 (stimulator of interferon response cGAMP interactor 1)
- PTHLH (parathyroid hormone like hormone)
- MIR122 (microRNA 122)
- YAP1 (Yes1 associated transcriptional regulator)
- MMP1 (matrix metallopeptidase 1)
- AKT1 (AKT serine/threonine kinase 1)
- TXNIP (thioredoxin interacting protein)
- GATA3 (GATA binding protein 3)
- TP53 (tumor protein p53)
- BMP6 (bone morphogenetic protein 6)
- LGALS1 (galectin 1)
- NFE2L2 (NFE2 like bZIP transcription factor 2)
- CAV1 (caveolin 1)
- TNFRSF10B (TNF receptor superfamily member 10b)
- MIR21 (microRNA 21)
- NTRK2 (neurotrophic receptor tyrosine kinase 2)
- NSD3 (nuclear receptor binding SET domain protein 3)
- STAT3 (signal transducer and activator of transcription 3)
- IL6 (interleukin 6)
